regulation of rRNA processing
Canis lupus familiaris, Gene Ontology annotations

Any process that modulates the frequency, rate or extent of rRNA processing.

Identifier: GO:2000232
Parent terms: is a regulation of gene expression; is a regulation of RNA metabolic process
Regulates: regulates rRNA processing
Child terms with annotated genes: positive regulation of rRNA processing (6)
Aspect: biological process
Evidence codes: IEA electronic annotation

Genes annotated directly (2):
- USP36 (ubiquitin specific peptidase 36): involved in, IEA
- METTL18 (methyltransferase 18, RPL3 N3(tau)-histidine): involved in, IEA

Further genes annotated to more specific terms (6):
- BUD23 (BUD23 rRNA methyltransferase and ribosome maturation factor)
- HEATR1 (HEAT repeat containing 1)
- RIOK1 (RIO kinase 1)
- TRMT112 (tRNA methyltransferase activator subunit 11-2)
- WDR43 (WD repeat domain 43)
- WDR75 (WD repeat domain 75)
